# DDIT3 (DNA damage inducible transcript 3)

Organism: Homo sapiens
Source: ChEA3, GTEx co-expression library
Content: the 300 genes whose expression follows the factor's most closely across GTEx samples

Co-expressed genes (300):
MIR616, HSPA5, PPP1R15A, JMJD6, SUMO4, ZFAND2A, H1-4, CLK3, JUND, DEDD2, LINC-PINT, LRP5L, NINJ1, PLAUR, H1-3, MRPL55, ERF, UBC, LINC00847, H2BC18, IER5L, ATF3, H2AC20, CHORDC1, ARAP1-AS2,
RLF, TVP23C, GTPBP1, CARD19, ZFAND2B, SNORD35B, IFRD1, EMD, H2AC6, STX5, DHX34, SNORD10, OSM, FBXW4P1, RYBP, RRN3P2, SLC2A3, HCAR3, TRAF2, NFKBID, SNORA28, CDK2AP2, RABGEF1, MANF, UBE3C,
SERTAD3, SYTL3, HNRNPUL2, NUP133, CYTIP, CSRNP1, GLA, TMEM234, POLR2B, SDF2L1, YWHAH-AS1, TMEM167B, PLK3, H3C4, GZMB, BBC3, HSPA1A, U2AF1L4, HSP90B1, SAMD3, GZF1, STC1, CARINH, NUTM2B-AS1, ARID5A,
KLRB1, RAB20, RELT, GADD45B, MXD1, C5AR1, HCAR2, RIPK2, JUN, BHLHE40, PYHIN1, CPQ, SLC3A2, SNORD14E, TREM1, NAPA-AS1, SH2D2A, KIR2DL4, USP7, ACP6, KLRD1, KIR3DX1, B4GALT3, KLRF1, CD300A,
SESN2, GZMM, NFIL3, KIR3DL2, EPOR, CRTC2, NXT1, MAFF, CTSW, THAP9-AS1, CD7, CXCR4, HSPA1B, BLTP2, CA5BP1, KIR2DL3, GUK1, SLA2, XCL2, CEBPB, PARD6G-AS1, H2AC21, ING1, MHENCR, ZNF394,
PBX4, CRELD1, APTR, NCR3, HILPDA, NUP58, MT-CO1, LINC00115, H2AC18, GZMH, KIR3DL1, NKG7, SNORA70, TRIB1, VEGFA, KLRC3, LCP2, TMIGD2, TBX21, CD247, FCRL6, H2BC20P, PHF21A, FLT3LG, TNFRSF1B,
HSPH1, SERPINH1, NLRP3, H3C13, GZMA, KLRG1, PCGF1, FCAR, HBA2, PAXX, GTF3C4, HSD17B7P2, HCST, ZC3H4, KIR2DL1, LIM2, ATP1A1-AS1, NOL9, CCDC9, SAP25, VNN3P, SAT1, MRPS6, H2BC26, METTL21A,
KLRK1, FASLG, RP9P, H2BC5, NEU1, PRF1, CCRL2, CLEC2B, ZBTB39, CMTM7, CD244, BANP, H1-2, HSPE1, PABPC1L, JOSD1, MTOR, GNA13, GOSR1, ZNF433-AS1, ATP6V0B, ERVK3-1, H2BC4, DNAJA1, SH2D1A,
GATAD2B, HBD, MICB, NIF3L1, HBB, ZBTB21, ANXA2R, PRSS57, BORCS5, C17orf67, CD96, FAM50A, CRYBB2P1, SNORD33, HSPA6, FHIT, SNORD35A, KIR2DS4, TSPAN32, NUTM2A-AS1, BBS9, IPO8, IARS2, PCED1B-AS1, LINC00299,
PXN-AS1, HBA1, EIF4H, SLC25A37, LAIR2, ZNF629, DNAJB11, FKBP4, SNORD89, IRF7, PTGES3, AGO2, IFNG, CLOCK, OGFR, RNASEK, ZBP1, CD300LB, MIR4435-2HG, UBE2B, KCNJ15, ITPRIP, SNORA29, R3HDM4, ELL,
GATA1, ZBTB48, ZRSR2, MRNIP, NBDY, GPCPD1, SHISAL2A, FMNL1, DDX1, ZNF630, ZAP70, NUPR1, MATN1-AS1, DNAJB1, GPR108, RALGAPB, SLC45A4, UAP1L1, PIGA, RAB33A, THAP3, RASSF1, SLC26A11, STX4, ARL5B,
KLRC1, ADGRG3, MFN1, FXYD5, RLIM, SELENOK, APBB3, ARRDC3, DOK2, SNORA53, BCL2A1, ZNF586, DPM2, H2BC21, TBC1D7, CD300E, HLA-B, TRAF6, KLRC4, RBM22, XCL1, PPCDC, SLC25A29, NCR1, SUPT16H
